Organism: Homo sapiens
Source: Harmonizome dataset NURSA Protein-Protein Interactions
Set type: interacting protein
Association: protein-protein associations by co-occurrence of proteins in complexes recovered using IP-MS
Measurement: protein complex by immuno-precipitation followed by mass spectrometry

Genes (4):
NUP50, KIF13A, KPNA1, KPNA5

Gene list: KPNA6
karyopherin alpha 6 (importin alpha 7). Nucleocytoplasmic transport, a signal- and energy-dependent process, takes place through nuclear pore complexes embedded in the nuclear envelope. The import of proteins containing a nuclear localization signal (NLS) requires the NLS import receptor, a heterodimer of importin alpha and beta subunits also known as karyopherins. Importin alpha binds the NLS-containing cargo in the cytoplasm and importin beta docks the complex at the cytoplasmic side of the nuclear pore complex. In the presence of nucleoside triphosphates and the small GTP binding protein Ran, the complex moves into the nuclear pore complex and the importin subunits dissociate. Importin alpha enters the nucleoplasm with its passenger protein and importin beta remains at the pore. The protein encoded by this gene is a member of the importin alpha family. [provided by RefSeq, Jul 2008] (NCBI Entrez Gene Database, 23633)
Link: http://www.ncbi.nlm.nih.gov/gene/23633
